Organism: Mus musculus
Source: Mouse Genome Informatics, Mammalian Phenotype annotations of single-gene genotypes

Genes whose perturbation gives this phenotype (23):
- Etv6 (ets variant 6): Etv6<em1(IMPC)Rbrc>/Etv6<+>
- Pitx3 (paired-like homeodomain transcription factor 3): Pitx3<eyl>/Pitx3<eyl> PMID:20033184
- Slc2a9 (solute carrier family 2 (facilitated glucose transporter), member 9): Slc2a9<tm1.2Thor>/Slc2a9<tm1.2Thor> PMID:19706426
- Chd7 (chromodomain helicase DNA binding protein 7): Chd7<tm2a(EUCOMM)Wtsi>/Chd7<+> PMID:36232804
- Scube3 (signal peptide, CUB domain, EGF-like 3): Scube3<m1Mhda>/Scube3<m1Mhda> PMID:27815347
- Phkb (phosphorylase kinase beta): Phkb<em1(IMPC)J>/Phkb<+> PMID:36077341
- Abcg2 (ATP binding cassette subfamily G member 2 (Junior blood group)): Abcg2<tm1Ahs>/Abcg2<tm1Ahs> PMID:22473008; Abcg2<em1Omw>/Abcg2<em1Omw> PMID:32488095
- Brd7 (bromodomain containing 7): Brd7<tm2a(EUCOMM)Wtsi>/Brd7<+>
- Wwox (WW domain-containing oxidoreductase): Wwox<tm1Ria>/Wwox<tm1Ria> PMID:18487609
- Dll1 (delta like canonical Notch ligand 1): Dll1<m1Mhda>/Dll1<+> PMID:19562077
- anx (anorexia): anx/anx PMID:6595305
- Edn2 (endothelin 2): Edn2<tm1Ywa>/Edn2<tm1Ywa> PMID:23676500
- Umod (uromodulin): Umod<urehr4>/Umod<urehr4> PMID:19692485
- Slc17a3 (solute carrier family 17 (sodium phosphate), member 3): Slc17a3<em1Araka>/Slc17a3<em1Araka> PMID:38641061
- G6pc1 (glucose-6-phosphatase catalytic subunit 1): G6pc1<tm1Jyc>/G6pc1<tm1Jyc> PMID:8640227; G6pc1<tm2.2Jyc>/G6pc1<tm2.2Jyc> PMID:19548314; G6pc1<em1Jyc>/G6pc1<em1Jyc> PMID:33359667
- Uox (urate oxidase): Uox<tm1Bay>/Uox<tm1Bay> PMID:8290593; Uox<em1Cli>/Uox<em1Cli> PMID:28729031
- Spart (spartin): Spart<tm1.1Xen>/Spart<tm1.1Xen> PMID:22619377
- Urah (urate (5-hydroxyiso-) hydrolase): Urah<plt2>/Urah<plt2> PMID:30383838
- Asxl1 (ASXL transcriptional regulator 1): Asxl1<tm1a(EUCOMM)Wtsi>/Asxl1<+>
- Pxmp2 (peroxisomal membrane protein 2): Pxmp2<tm1Jkh>/Pxmp2<tm1Jkh> PMID:19352492
- Lepr (leptin receptor): Lepr<db-lb>/Lepr<db-lb> PMID:21346177
- Nrsn2 (neurensin 2): Nrsn2<em1(IMPC)Kmpc>/Nrsn2<em1(IMPC)Kmpc>
- Jak1 (Janus kinase 1): Jak1<M1Mhda>/Jak1<+> PMID:23791841

Phenotype: increased blood uric acid level
greater concentration in the blood of the final oxidation product of purine catabolism in humans and primates, but which in rodents and most other mammals is normally is further oxidized by uricase to allantoin that is excreted in the urine
Identifier: MP:0008821
Synonyms: hyperuricaemia; hyperuricemia
Parent terms: is a abnormal blood uric acid level
